Organism: Homo sapiens
Source: DSigDB
Evidence: kinase inhibitor profiling, Roche panel

Targets (1):
- DYRK1A (dual specificity tyrosine phosphorylation regulated kinase 1A): Ki 3.98107 nM

Compound: 2-(2-Quinolin-3-Ylpyridin-4-Yl)-1,5,6,7-Tetrahydro-4h-Pyrrolo[3,2-C]pyridin-4-One
